microRNA set: regulation of plasma lipoprotein particle levels (GO:0097006)
Species: Mus musculus
Database: miEAA, GO Annotations mature

microRNAs (1):
mmu-miR-19b-3p
